# Glioblastoma

Organism: Homo sapiens
Source: miEAA, HMDD precursor

microRNAs (198):
hsa-let-7a-1, hsa-let-7a-2, hsa-let-7a-3, hsa-let-7a-5p, hsa-let-7b, hsa-let-7c, hsa-let-7d, hsa-let-7g, hsa-let-7i, hsa-mir-100, hsa-mir-101-1, hsa-mir-101-2, hsa-mir-106a, hsa-mir-10a, hsa-mir-10b, hsa-mir-1225, hsa-mir-1238, hsa-mir-124-1, hsa-mir-124-2, hsa-mir-124-3, hsa-mir-1247, hsa-mir-125a, hsa-mir-125b-1, hsa-mir-125b-2, hsa-mir-126,
hsa-mir-1260a, hsa-mir-127, hsa-mir-1271, hsa-mir-1275, hsa-mir-128-1, hsa-mir-128-2, hsa-mir-129-1, hsa-mir-1305, hsa-mir-130a, hsa-mir-130b, hsa-mir-132, hsa-mir-133b, hsa-mir-134, hsa-mir-135b, hsa-mir-137, hsa-mir-139, hsa-mir-142, hsa-mir-143, hsa-mir-144, hsa-mir-145, hsa-mir-146a, hsa-mir-146b, hsa-mir-147b, hsa-mir-148a, hsa-mir-149,
hsa-mir-151a, hsa-mir-152, hsa-mir-153-1, hsa-mir-153-2, hsa-mir-154, hsa-mir-155, hsa-mir-15a, hsa-mir-15b, hsa-mir-16-1, hsa-mir-16-2, hsa-mir-17, hsa-mir-181a-2, hsa-mir-181b-1, hsa-mir-181b-2, hsa-mir-181c, hsa-mir-181d, hsa-mir-182, hsa-mir-183, hsa-mir-184, hsa-mir-18a, hsa-mir-1908, hsa-mir-191, hsa-mir-193a, hsa-mir-193b, hsa-mir-195,
hsa-mir-196b, hsa-mir-197, hsa-mir-198, hsa-mir-19a, hsa-mir-19b-1, hsa-mir-19b-2, hsa-mir-200b, hsa-mir-200c, hsa-mir-203a, hsa-mir-204, hsa-mir-205, hsa-mir-206, hsa-mir-208a, hsa-mir-208b, hsa-mir-20a, hsa-mir-20b, hsa-mir-21, hsa-mir-210, hsa-mir-212, hsa-mir-218-1, hsa-mir-218-2, hsa-mir-22, hsa-mir-221, hsa-mir-222, hsa-mir-223,
hsa-mir-224, hsa-mir-23b, hsa-mir-25, hsa-mir-26a-1, hsa-mir-26a-2, hsa-mir-27a, hsa-mir-27b, hsa-mir-296, hsa-mir-297, hsa-mir-299, hsa-mir-29a, hsa-mir-29b-1, hsa-mir-29b-2, hsa-mir-29c, hsa-mir-302a, hsa-mir-302b, hsa-mir-302c, hsa-mir-302d, hsa-mir-30a, hsa-mir-30b, hsa-mir-30c-1, hsa-mir-30c-2, hsa-mir-30e, hsa-mir-31, hsa-mir-3163,
hsa-mir-3189, hsa-mir-32, hsa-mir-320a, hsa-mir-323a, hsa-mir-323b, hsa-mir-326, hsa-mir-328, hsa-mir-329-1, hsa-mir-329-2, hsa-mir-330, hsa-mir-331, hsa-mir-339, hsa-mir-340, hsa-mir-342, hsa-mir-34a, hsa-mir-34c, hsa-mir-367, hsa-mir-375, hsa-mir-376a-1, hsa-mir-376a-2, hsa-mir-377, hsa-mir-378a, hsa-mir-381, hsa-mir-423, hsa-mir-425,
hsa-mir-4284, hsa-mir-429, hsa-mir-431, hsa-mir-449a, hsa-mir-451a, hsa-mir-452, hsa-mir-455, hsa-mir-486-1, hsa-mir-491, hsa-mir-494, hsa-mir-500a, hsa-mir-503, hsa-mir-504, hsa-mir-505, hsa-mir-506, hsa-mir-513c, hsa-mir-518b, hsa-mir-520f, hsa-mir-522, hsa-mir-524, hsa-mir-539, hsa-mir-577, hsa-mir-590, hsa-mir-598, hsa-mir-603,
hsa-mir-612, hsa-mir-613, hsa-mir-663a, hsa-mir-6798, hsa-mir-7-1, hsa-mir-7-2, hsa-mir-7-3, hsa-mir-708, hsa-mir-744, hsa-mir-758, hsa-mir-770, hsa-mir-873, hsa-mir-885, hsa-mir-9-1, hsa-mir-9-2, hsa-mir-9-3, hsa-mir-92a-1, hsa-mir-92a-2, hsa-mir-92b, hsa-mir-93, hsa-mir-938, hsa-mir-95, hsa-mir-99a
